triple-negative breast cancer
Danio rerio, Alliance of Genome Resources disease annotations

A breast cancer that is characterized by the absence of estrogen, progresterone and HER2 (EBBR2) receptors.

Identifier: DOID:0060081
Synonyms: HR-/HER2- breast cancer; HR-negative/HER2-negative breast cancer; human epidermal growth factor receptor 2 negative/hormone receptor negative breast cancer; TNBC; triple-negative breast cancer (TNBC / HR-/HER2-); triple-receptor negative breast cancer
Parent terms: is a HER2 negative breast cancer; is a hormone receptor-negative breast cancer
Evidence codes: IEA electronic annotation

Associated genes (12):
- antxr1b (ANTXR cell adhesion molecule 1b): marker via orthology, IEA based on ANTXR1 (Hsa)
- tp73 (tumor protein p73): marker via orthology, IEA based on TP73 (Hsa)
- antxr1a (ANTXR cell adhesion molecule 1a): marker via orthology, IEA based on ANTXR1 (Hsa)
- ulk1a (unc-51 like autophagy activating kinase 1a): implicated via orthology, IEA based on ATG1 (Sce)
- barhl1a (BarH like homeobox 1a): marker via orthology, IEA based on BARHL1 (Hsa)
- kdm6a (lysine demethylase 6A): implicated via orthology, IEA based on KDM6A (Hsa)
- antxr1c (ANTXR cell adhesion molecule 1c): marker via orthology, IEA based on ANTXR1 (Hsa)
- antxr1d (ANTXR cell adhesion molecule 1d): marker via orthology, IEA based on ANTXR1 (Hsa)
- ulk3 (unc-51 like kinase 3): implicated via orthology, IEA based on ATG1 (Sce)
- frmd3 (FERM domain containing 3): implicated via orthology, IEA based on Frmd3 (Mmu)
- kdm6al (lysine (K)-specific demethylase 6A, like): implicated via orthology, IEA based on KDM6A (Hsa)
- barhl1b (BarH like homeobox 1b): marker via orthology, IEA based on BARHL1 (Hsa)
